Organism: Arabidopsis thaliana
Source: Gene Ontology annotations
Aspect: biological process
Evidence codes: IBA biological aspect of ancestor; IEP expression pattern; IMP mutant phenotype

Genes annotated directly (12):
- AT2G21210 (SAUR-like auxin-responsive protein family): acts upstream of or within, IEP PMID:15923325
- AT3G16530 (Legume lectin family protein): acts upstream of or within, IEP PMID:15923325
- AT5G17960 (Cysteine/Histidine-rich C1 domain family protein): acts upstream of or within, IEP PMID:25590629
- ATL9 (RING/U-box superfamily protein): acts upstream of or within, IEP PMID:15923325
- BRH1 (brassinosteroid-responsive RING-H2): acts upstream of or within, IEP PMID:12012249
- CERK1: acts upstream of or within, IMP PMID:18263776
- IOS1 (Leucine-rich repeat protein kinase family protein): involved in, IMP PMID:27317676
- MPK3 (mitogen-activated protein kinase 3): acts upstream of or within, IEP PMID:15923325
- PEN3: involved in, IEP PMID:23836668
- RHL41 (C2H2-type zinc finger family protein): acts upstream of or within, IEP PMID:15923325 | involved in, IBA
- RLP52 (receptor like protein 52): acts upstream of or within, IEP PMID:15923325
- STZ (salt tolerance zinc finger): acts upstream of or within, IEP PMID:15923325

Genes annotated directly: involved in, IBA (6):
AT2G28710, AT3G46070, AT3G46080, AT3G53600, ZAT11, ZAT7

Further genes annotated to more specific terms (5):
AT5G43068, LYK4, AT3G15356, LYK5, AT5G18610

GO term: response to chitin
A process that results in a change in state or activity of a cell or an organism (in terms of movement, secretion, enzyme production, gene expression, etc.) as a result of a chitin stimulus.
Identifier: GO:0010200
Parent terms: is a response to nitrogen compound; is a response to oxygen-containing compound
Child terms with annotated genes: cellular response to chitin (6)
